Organism: Escherichia coli K-12 MG1655
Source: iModulonDB, dataset precise815
Method: independent component analysis of an RNA expression compendium
Expression variance explained: 0.15%

Member genes:
- cspH (b0989): CspA family protein CspH [Transcription]
- cspF (b1558): Qin prophage; cold shock protein CspF [Transcription]
- fryB (b2387): putative PTS enzyme IIB component FryB [Carbohydrate transport and metabolism]

iModulon: SG_cspH iModulon
Category: Unknown
